Relations of Homo sapiens IGBP1P1 in curated interaction databases, through Pathway Commons

IGBP1P1 interacts with EWSR1 (BioGRID) [PMID 24999758].